Organism: Mus musculus
Source: miEAA, GO Annotations mature

microRNAs (1):
- mmu-miR-326-3p

microRNA set: negative regulation of extracellular matrix assembly (GO:1901202)
